Disease: cystic echinococcosis
Species: Xenopus tropicalis
Database: Alliance of Genome Resources disease annotations
Description: An echinococcosis that is caused by the larvae of Echinococcus granulosus. Hepatic involvement can result in abdominal pain, a mass in the hepatic area, and biliary duct obstruction. Pulmonary involvement can produce chest pain, cough, and hemoptysis. Rupture of the cysts produce fever, urticaria, eosinophilia, and anaphylactic shock, as well as cyst dissemination. Brain, bone, heart can also be infected.
Identifier: DOID:1495
Synonyms: echinococcus granulosus; echinococcus granulosus infection; echinococcus granulosus infection of lung; echinococcus granulosus infection of thyroid; echinococcus granulosus infectious disease; echinococcus granulosus infectious disease of liver
Parent terms: is a bone disease; is a heart disease; is a echinococcosis; is a liver disease; is a lung disease; is a brain disease
Evidence codes: IEA electronic annotation

Associated genes (3):
- tlr2 (toll like receptor 2): marker via orthology, IEA based on TLR2 (Hsa) | implicated via orthology, IEA based on TLR2 (Hsa)
- mhc2-dab (major histocompatibility complex, class II, DA beta): implicated via orthology, IEA based on HLA-DQB1 (Hsa), HLA-DRB1 (Hsa)
- LOC100485927 (toll-like receptor 2 type-2): marker via orthology, IEA based on TLR2 (Hsa) | implicated via orthology, IEA based on TLR2 (Hsa)
